Organism: Homo sapiens
Source: Harmonizome dataset GO Molecular Function Annotations
Set type: molecular function
Association: gene-molecular function associations from curated gene annotations
Measurement: association by literature curation

Genes (17):
CLN5, CLEC4M, LMAN2L, BSG, LMAN2, M6PR, DPM1, LMAN1, CD209, CD207, IGF2R, CLEC17A, MRC1, MBL2, COLEC11, ACR, COLEC10

Set: mannose binding
Interacting selectively and non-covalently with mannose, a monosaccharide hexose, stereoisomeric with glucose, that occurs naturally only in polymerized forms called mannans. (Gene Ontology, GO_0005537)
Link: http://amigo.geneontology.org/amigo/term/GO:0005537
